Organism: Homo sapiens
Source: Harmonizome dataset PFOCR Pathway Figure Associations 2023
Set type: pathway

Genes (9):
LSS DHCR7 KLHL27 NSDHL ERG28 DHCR24 EBP TM7SF2 C5

Gene list: PMC2817430__F1
Phylogenomics of Sterol Synthesis: Insights into the Origin, Evolution, and Diversity of a Key Eukaryotic Feature (Pathway Figure Optical Character Recognition, )
Study: PMC2817430
Link: https://pfocr.wikipathways.org/figures/PMC2817430__F1.html
